Relations of Homo sapiens EIF4G1 in curated interaction databases, through Pathway Commons

EIF4G1 interacts with A1CF (IntAct/BioGRID) [PMID 32296183]; AAR2 (BioGRID) [PMID 28515276]; ABCE1 (BioGRID) [PMID 24248602]; ABI1 (BioGRID) [PMID 35831314]; ACACA (BioGRID) [PMID 35831314]; ACE2 (BioGRID) [PMID 36057605]; ACLY (BioGRID) [PMID 35831314]; ACTR5 (IntAct/BioGRID) [PMID 26496610]; ADRM1 (BioGRID) [PMID 35831314]; AGO2 (BioGRID) [PMID 35831314]; AGR2 (BioGRID) [PMID 30575818]; AHCY (BioGRID) [PMID 35831314]; AIMP1 (BioGRID) [PMID 22863883]; AIMP2 (BioGRID) [PMID 22863883]; ANGEL1 (BioGRID) [PMID 24981860]; ANXA5 (IntAct/HPRD) [PMID 16169070]; APEX1 (BioGRID) [PMID 28986522]; ARF6 (IntAct) [PMID 17353931]; ASCC2 (BioGRID) [PMID 24248602]; ATG13 (BioGRID) [PMID 35271311]; ATPAF2 (IntAct/BioGRID) [PMID 32296183]; ATXN2 (BioGRID) [PMID 35831314]; ATXN3 (BioGRID) [PMID 30455355]; BAP1 (BioGRID) [PMID 35446349]; BCAR1 (IntAct) [PMID 28007913].
EIF4G1 interacts with BIRC3 (BioGRID) [PMID 30948266]; BMI1 (IntAct/BioGRID) [PMID 34316702]; BRCA1 (BioGRID) [PMID 23805307, 26831064]; BRD4 (BioGRID) [PMID 31239290, 32416067]; BRD7 (BioGRID) [PMID 30940648]; BTF3 (BioGRID) [PMID 33644029]; BTRC (BioGRID) [PMID 36199071]; BUB1 (BioGRID) [PMID 36736316]; C9orf78 (BioGRID) [PMID 35241646]; CAD (BioGRID) [PMID 35831314]; CALR (BioGRID) [PMID 35831314]; CAPZB (BioGRID) [PMID 35271311]; CCAR2 (BioGRID) [PMID 35831314]; CCDC57 (IntAct/BioGRID) [PMID 32296183]; CCDC8 (BioGRID) [PMID 24711643]; CCNF (BioGRID) [PMID 36114006]; CD74 (IntAct/BioGRID) [PMID 30833792]; CDC26 (BioGRID) [PMID 35271311]; CDC37 (BioGRID) [PMID 16611982]; CDH1 (BioGRID) [PMID 25468996]; CDK1 (BioGRID) [PMID 24248602]; CDK9 (BioGRID) [PMID 26209609]; CDKN2D (IntAct/BioGRID) [PMID 32296183]; CENPU (IntAct/BioGRID) [PMID 21900206]; CEP350 (BioGRID) [PMID 35271311].
EIF4G1 interacts with CFTR (IntAct) [PMID 31324722, 36012204]; CHAF1B (IntAct/BioGRID) [PMID 27705803, 33961781]; CHD3 (BioGRID) [PMID 28977666]; CHD4 (BioGRID) [PMID 28977666]; CIB1 (IntAct/BioGRID) [PMID 32296183]; CIT (BioGRID) [PMID 31586073]; CLCN2 (IntAct/BioGRID) [PMID 26496610]; CLTC (BioGRID) [PMID 35831314]; CMTR1 (BioGRID) [PMID 30320910]; CNTROB (IntAct/BioGRID) [PMID 26496610]; CPSF6 (BioGRID) [PMID 35831314]; CTBP2 (IntAct/BioGRID) [PMID 32296183]; CTPS1 (BioGRID) [PMID 35831314]; CUL3 (IntAct/BioGRID) [PMID 21145461, 35563538]; CUL4B (BioGRID) [PMID 34026424]; CUL7 (BioGRID) [PMID 24711643]; CYFIP1 (BioGRID) [PMID 35831314]; CYLD (BioGRID) [PMID 27591049, 31762063]; CYTOR (BioGRID) [PMID 33282727]; DCTN4 (BioGRID) [PMID 26344197]; DDX21 (BioGRID) [PMID 24248602]; DDX3X (IntAct/BioGRID) [PMID 22872150, 24248602]; DDX50 (BioGRID) [PMID 24248602]; DDX6 (BioGRID) [PMID 35271311]; DDX60 (IntAct/BioGRID) [PMID 30833792].
EIF4G1 interacts with DICER1 (IntAct) [PMID 21858095]; DISC1 (IntAct) [PMID 31413325]; DLD (IntAct/BioGRID) [PMID 29128334]; DLST (IntAct/BioGRID) [PMID 29128334]; DOT1L (BioGRID) [PMID 35850772]; DRG1 (BioGRID) [PMID 35271311, 35831314]; DTX2 (IntAct/BioGRID) [PMID 32296183]; DYNLL1 (BioGRID) [PMID 35831314]; DYRK1A (BioGRID) [PMID 30979931]; E2F4 (BioGRID) [PMID 35253629]; EDEM1 (BioGRID) [PMID 32423001]; EEF1E1 (BioGRID) [PMID 22863883]; EFTUD2 (BioGRID) [PMID 28515276]; EIF1 (BioGRID) [PMID 29987188]; EIF1AX (BioGRID) [PMID 24248602]; EIF2A (DIP) [PMID 17284590]; EIF2B1 (BioGRID) [PMID 24248602]; EIF2S1 (HPRD) [PMID 11331597]; EIF3A (BioGRID/HPRD) [PMID 16541103, 17322308, 24248602, 24981860]; EIF3B (IntAct/BioGRID/HPRD) [PMID 9418880, 11331597, 16541103, 17322308, 23023399, 24248602 and 3 more]; EIF3C (BioGRID) [PMID 17322308, 24248602, 24981860]; EIF3D (BioGRID/HPRD) [PMID 11331597, 24248602, 24981860]; EIF3E (IntAct/BioGRID) [PMID 24248602, 24981860, 26496610]; EIF3F (BioGRID) [PMID 17322308, 19615732, 24248602]; EIF3G (BioGRID) [PMID 17322308, 24248602, 24981860].
EIF4G1 interacts with EIF3H (IntAct/BioGRID) [PMID 19615732, 24248602, 24981860, 32269044]; EIF3I (IntAct/BioGRID/HPRD) [PMID 16541103, 24248602, 24981860, 26186194, 28514442, 33961781]; EIF3J (IntAct/BioGRID) [PMID 16932749, 17322308, 24248602]; EIF3K (BioGRID) [PMID 24248602, 24981860]; EIF3L (BioGRID) [PMID 24248602, 24981860]; EIF3M (BioGRID) [PMID 24248602, 24981860]; EIF4A1 (BIND/IntAct/DIP/BioGRID/HPRD) [PMID 9418880, 11408474, 16541103, 16648488, 16932749, 17053147 and 15 more]; EIF4A2 (IntAct/BioGRID/HPRD) [PMID 11408474, 17353931, 24248602, 24768540, 24981860, 26344197 and 1 more]; EIF4A3 (IntAct) [PMID 15361857]; EIF4B (BioGRID) [PMID 22939629, 24248602, 26344197, 27864334]; EIF4E (BIND/IntAct/DIP/BioGRID/HPRD) [PMID 7651417, 9418880, 9878069, 10600798, 10753870, 15153109 and 28 more]; EIF4EBP1 (BioGRID) [PMID 24981860]; EIF4EBP2 (BioGRID) [PMID 24981860]; EIF4ENIF1 (BioGRID) [PMID 24981860]; EIF4G2 (BioGRID) [PMID 22939629, 35831314]; EIF4G3 (BioGRID) [PMID 22939629, 24981860]; EIF5 (BioGRID/HPRD) [PMID 11331597, 35271311]; ELF1 (HPRD) [PMID 11331597]; EMC9 (BioGRID) [PMID 35271311]; EMILIN1 (IntAct/BioGRID) [PMID 28514442]; ENKD1 (IntAct/BioGRID) [PMID 32296183]; EPB41 (IntAct) [PMID 17353931]; ESR1 (IntAct/BioGRID) [PMID 21182205, 31527615]; ESR2 (BioGRID) [PMID 29509190]; FBL (BioGRID) [PMID 26344197].
EIF4G1 interacts with FBP1 (BioGRID) [PMID 32041737]; FBXO7 (BioGRID) [PMID 27503909]; FBXW7 (BioGRID) [PMID 29346117]; FGD5 (BioGRID) [PMID 33762435]; FMR1 (IntAct/BioGRID) [PMID 26949739, 32525608]; FN1 (BioGRID) [PMID 19738201]; FOXB1 (IntAct/BioGRID) [PMID 25609649]; FOXL1 (IntAct/BioGRID) [PMID 25609649]; FTL (BioGRID) [PMID 22939629]; FXR1 (IntAct) [PMID 23974796]; FXR2 (IntAct/BioGRID) [PMID 23974796, 32296183]; FZR1 (BioGRID) [PMID 33306668]; G3BP1 (IntAct/BioGRID) [PMID 18005740, 19615732, 23209657, 26777405]; G3BP2 (BioGRID) [PMID 31114027, 35271311]; GABARAPL2 (IntAct/BioGRID) [PMID 17353931]; GAPVD1 (BioGRID) [PMID 35831314]; GBF1 (BioGRID) [PMID 31519766]; GCH1 (IntAct/BioGRID) [PMID 30833792]; GCHFR (IntAct/BioGRID) [PMID 28514442, 33961781]; GIGYF2 (BioGRID) [PMID 35831314]; GK (BioGRID) [PMID 21988832]; GLDC (BioGRID) [PMID 34244482]; GOLGA4 (BioGRID) [PMID 35831314]; GOPC (BioGRID) [PMID 35831314]; GRWD1 (BioGRID) [PMID 29991511].
EIF4G1 interacts with GSE1 (BioGRID) [PMID 24248602]; GSK3B (BioGRID) [PMID 30711629]; GSPT1 (BioGRID) [PMID 35271311]; H3C1 (BioGRID) [PMID 24248602]; H3C10 (BioGRID) [PMID 24248602]; H3C11 (BioGRID) [PMID 24248602]; H3C12 (BioGRID) [PMID 24248602]; H3C2 (BioGRID) [PMID 24248602]; H3C3 (BioGRID) [PMID 24248602]; H3C4 (BioGRID) [PMID 24248602]; H3C6 (BioGRID) [PMID 24248602]; H3C7 (BioGRID) [PMID 24248602]; H3C8 (BioGRID) [PMID 24248602]; HAT1 (BioGRID) [PMID 35831314]; HDAC6 (BioGRID) [PMID 35676659]; HDLBP (BioGRID) [PMID 36244648]; HECTD1 (BioGRID) [PMID 33711283]; HERC2 (IntAct/BioGRID) [PMID 25476789, 29426014]; HIF1AN (BioGRID) [PMID 31299612]; HNF4A (BIND) [PMID 14988562]; HNRNPA3 (BioGRID) [PMID 35831314]; HNRNPD (IntAct/BioGRID/HPRD) [PMID 10205060, 16556936, 18573886, 26496610, 35831314]; HNRNPF (BioGRID) [PMID 35831314]; HNRNPK (IntAct) [PMID 23974796]; HSP90AA1 (BioGRID) [PMID 35831314].
EIF4G1 interacts with HSPA1A (HPRD) [PMID 10205060]; HSPA1B (HPRD) [PMID 10205060]; HSPA5 (IntAct/BioGRID) [PMID 24248602, 26496610]; HSPA8 (BioGRID/HPRD) [PMID 10205060, 27684187, 32687490, 35831314]; HSPB1 (IntAct/HPRD) [PMID 10859165]; HSPH1 (BioGRID) [PMID 35831314]; HTRA2 (BioGRID) [PMID 17266347]; HUNK (IntAct) [PMID 35914814]; IFT22 (BioGRID) [PMID 33961781]; IKBKE (IntAct) [PMID 17353931]; INTS6 (IntAct) [PMID 17469741]; IPO8 (BioGRID) [PMID 24248602]; IQGAP1 (BioGRID) [PMID 22863883]; ISG15 (BioGRID) [PMID 16009940, 33024031]; ITGA4 (BioGRID) [PMID 22623428]; ITPR2 (IntAct/BioGRID) [PMID 30021884]; JUN (IntAct) [PMID 25609649]; KCNK3 (IntAct) [PMID 36012204]; KIF14 (BioGRID) [PMID 31586073]; KIF23 (BioGRID) [PMID 31586073]; KIF5B (BioGRID) [PMID 35831314]; KLC1 (BioGRID) [PMID 35831314]; KLF16 (IntAct/BioGRID) [PMID 35140242]; KLF8 (IntAct/BioGRID) [PMID 35140242]; KRT31 (IntAct/BioGRID) [PMID 32296183].
EIF4G1 interacts with KRT34 (IntAct/BioGRID) [PMID 32296183]; LARP1 (BioGRID) [PMID 35831314]; LARP4 (BioGRID) [PMID 35831314]; LGR4 (BioGRID) [PMID 24639526]; LIN28A (IntAct) [PMID 34816099]; LMBR1L (BioGRID) [PMID 31073040]; LRBA (BioGRID) [PMID 35831314]; LRPPRC (BioGRID) [PMID 35831314]; LRRC31 (BioGRID) [PMID 33005030]; MAGEA6 (IntAct/BioGRID) [PMID 17353931]; MAGEL2 (BioGRID) [PMID 34265304]; MAMDC2 (IntAct/BioGRID) [PMID 26186194, 28514442]; MAPRE1 (BioGRID) [PMID 35271311]; MAPT (IntAct) [PMID 26269332, 35063084]; MATR3 (BioGRID) [PMID 29511296]; MCC (IntAct) [PMID 17353931]; MCM2 (BioGRID) [PMID 25963833]; MEN1 (BioGRID) [PMID 35850772]; METAP2 (BioGRID) [PMID 35271311]; MKNK1 (BIND/IntAct/BioGRID/HPRD) [PMID 9878069, 24248602, 32707033]; MKNK2 (BioGRID) [PMID 12897141]; MRPL9 (IntAct/BioGRID) [PMID 26496610]; MSN (BioGRID) [PMID 35831314]; MSX2 (BioGRID) [PMID 35356984]; MTREX (BioGRID) [PMID 26344197].
EIF4G1 interacts with MYC (BioGRID) [PMID 29467282, 35013218]; MYH9 (BioGRID) [PMID 35831314]; NAA35 (BioGRID) [PMID 35831314]; NAT10 (BioGRID) [PMID 26344197]; NBEAL2 (IntAct) [PMID 29187380]; NCAPH (BioGRID) [PMID 35271311]; NCBP1 (BIND/IntAct/DIP/BioGRID/HPRD) [PMID 11340157, 15361857, 23665581, 25049393]; NCBP2 (BIND/IntAct/HPRD) [PMID 15361857]; NCKAP1 (BioGRID) [PMID 35831314]; NDN (IntAct/BioGRID) [PMID 32529326]; NELFCD (BioGRID) [PMID 17353931]; NFATC2IP (IntAct/BioGRID) [PMID 28514442]; NFX1 (BioGRID) [PMID 31059266]; NHLRC2 (BioGRID) [PMID 30397336]; NPM1 (BioGRID) [PMID 35271311]; NR2C2 (BioGRID) [PMID 30463901]; NRBP1 (BioGRID) [PMID 35831314]; NTAQ1 (IntAct/BioGRID) [PMID 32296183]; NTRK1 (BioGRID) [PMID 25921289]; NUP43 (BioGRID) [PMID 26912792]; NUP50 (BioGRID) [PMID 26344197]; NUPR1 (BioGRID) [PMID 32780723]; OTUD6B (BioGRID) [PMID 27864334]; P4HB (BioGRID) [PMID 35831314]; PABPC1 (IntAct/DIP/BioGRID/HPRD) [PMID 9857202, 10205060, 12086624, 16772376, 17284590, 19716330 and 5 more].
EIF4G1 interacts with PABPC4 (BioGRID) [PMID 24248602, 26344197]; PAK2 (IntAct/HPRD) [PMID 16281055, 17353931]; PBK (BioGRID) [PMID 35831314]; PCBP1 (BioGRID) [PMID 35102251]; PCDH7 (BioGRID) [PMID 36762613]; PDCD4 (IntAct/BioGRID) [PMID 12054647, 24248602, 35831314]; PDHA1 (IntAct/BioGRID) [PMID 29128334]; PDZD8 (BioGRID) [PMID 35271311]; PEF1 (IntAct/BioGRID) [PMID 32296183]; PGR (IntAct) [PMID 33846359]; PHB1 (BioGRID) [PMID 27025967]; PHLPP1 (BioGRID) [PMID 33397691]; PLEKHA4 (BioGRID) [PMID 31091453]; PML (BioGRID) [PMID 34795231]; POLA2 (BioGRID) [PMID 35831314]; POLDIP3 (BioGRID) [PMID 25049393]; POLE (BioGRID) [PMID 26344197]; PPP1CB (BioGRID) [PMID 35831314]; PPP2CB (BioGRID) [PMID 35831314]; PPP2R1A (BioGRID) [PMID 35831314]; PRDX4 (HPRD) [PMID 12054647]; PRIM1 (BioGRID) [PMID 35831314]; PRKAB1 (IntAct) [PMID 17353931]; PRKCI (BioGRID) [PMID 35831314]; PRKN (BioGRID) [PMID 35256949, 35509820].
EIF4G1 interacts with PRMT1 (BioGRID) [PMID 34728620]; PSEN1 (IntAct/BioGRID) [PMID 25959826]; PSMA4 (BioGRID) [PMID 35831314]; PSMA6 (BioGRID) [PMID 35831314]; PSMB8 (BioGRID) [PMID 22863883]; PSMC1 (BioGRID) [PMID 35831314]; PSMC2 (BioGRID) [PMID 35831314]; PSMC3 (BioGRID) [PMID 26186194, 35831314]; PSMC4 (BioGRID) [PMID 35831314]; PSMC5 (BioGRID) [PMID 35831314]; PSMC6 (BioGRID) [PMID 35831314]; PSMD1 (BioGRID) [PMID 35831314]; PSMD11 (BioGRID) [PMID 35831314]; PSMD12 (BioGRID) [PMID 35831314]; PSMD13 (BioGRID) [PMID 35831314]; PSMD14 (BioGRID) [PMID 35831314]; PSMD2 (BioGRID) [PMID 35831314]; PSMD3 (BioGRID) [PMID 35831314]; PSMD6 (BioGRID) [PMID 35831314]; PSMD7 (BioGRID) [PMID 35831314]; PSME1 (BioGRID) [PMID 35831314]; PSPC1 (BioGRID) [PMID 35271311]; PTBP1 (BioGRID) [PMID 22863883]; PUF60 (IntAct) [PMID 23974796]; PUM3 (BioGRID) [PMID 26344197].
EIF4G1 interacts with PURA (BioGRID) [PMID 35831314]; PUS7 (BioGRID) [PMID 26344197]; QARS1 (BioGRID) [PMID 22863883]; RAB1A (BioGRID) [PMID 35831314]; RAB31 (BioGRID) [PMID 22939629]; RACGAP1 (BioGRID) [PMID 35271311]; RAD21 (BioGRID) [PMID 22145905]; RAF1 (BioGRID) [PMID 36244648]; RARA (BioGRID) [PMID 35271311]; RBM39 (BioGRID) [PMID 28302793]; RBM4 (IntAct/DIP) [PMID 17284590]; RBM42 (BioGRID) [PMID 35271311]; RBM8A (BioGRID) [PMID 35271311]; RC3H1 (BioGRID) [PMID 26170170, 30209976]; RC3H2 (BioGRID) [PMID 30209976]; RECQL4 (BioGRID) [PMID 29229926]; RICTOR (BioGRID) [PMID 35973513]; RIGI (BioGRID) [PMID 32513696]; RNF4 (BioGRID) [PMID 29180619, 32521226]; RNH1 (BioGRID) [PMID 35831314]; RPL23 (BioGRID) [PMID 24248602]; RPL5 (BioGRID) [PMID 35271311]; RPL7A (BioGRID) [PMID 24248602]; RPS10 (BioGRID) [PMID 35831314]; RPS11 (BioGRID) [PMID 35271311].
EIF4G1 interacts with RPS13 (BioGRID) [PMID 24248602]; RPS15 (BioGRID) [PMID 24248602]; RPS16 (BioGRID) [PMID 35271311]; RPS17 (BioGRID) [PMID 24248602]; RPS18 (BioGRID) [PMID 24248602]; RPS19 (BioGRID) [PMID 24248602]; RPS2 (BioGRID) [PMID 24248602]; RPS25 (BioGRID) [PMID 24248602]; RPS3 (BioGRID) [PMID 35831314]; RPS6 (BioGRID) [PMID 24248602]; RPS9 (BioGRID) [PMID 24248602]; RPTOR (BioGRID) [PMID 25940091]; RRAGC (BioGRID) [PMID 35831314]; RYBP (IntAct) [PMID 34316702]; SAMHD1 (BioGRID) [PMID 24248602]; SF3A1 (BioGRID) [PMID 26344197]; SF3A2 (BioGRID) [PMID 26344197]; SF3A3 (BioGRID) [PMID 22939629, 26344197]; SF3B3 (IntAct/BioGRID) [PMID 23974796, 26344197]; SFN (BioGRID) [PMID 35831314]; SGTB (IntAct/BioGRID) [PMID 26496610]; SIRT7 (BioGRID) [PMID 22586326]; SLBP (BioGRID) [PMID 27773672]; SLC16A11 (IntAct) [PMID 28666119]; SLC4A1AP (BioGRID) [PMID 35831314].
EIF4G1 interacts with SLFN11 (BioGRID) [PMID 33863777]; SLK (BioGRID) [PMID 35831314]; SMARCD1 (IntAct/BioGRID) [PMID 32296183]; SMS (BioGRID) [PMID 35831314]; SNRNP70 (BioGRID) [PMID 29802200]; SPAG9 (BioGRID) [PMID 35831314]; SPDL1 (BioGRID) [PMID 30258100]; SRP14 (BioGRID) [PMID 24248602]; SRP19 (BioGRID) [PMID 35271311]; SRP68 (BioGRID) [PMID 35271311]; SRP72 (BioGRID) [PMID 35271311]; SRP9 (BioGRID) [PMID 35271311]; SRPK2 (BioGRID) [PMID 26167880]; SRSF3 (BioGRID) [PMID 27381497]; ST13 (BioGRID) [PMID 35831314]; STAU1 (BioGRID) [PMID 30948266, 36232890]; STIP1 (BioGRID) [PMID 33239621]; STK26 (BioGRID) [PMID 35831314]; SUMO2 (BioGRID) [PMID 32786267]; TARDBP (BioGRID) [PMID 20020773]; TGM2 (BioGRID) [PMID 35831314]; TIPARP (BioGRID) [PMID 35439318]; TMPO (BioGRID) [PMID 28902428]; TNIP2 (BioGRID) [PMID 27609421]; TNKS1BP1 (BioGRID) [PMID 26344197].
EIF4G1 interacts with TNRC6C (IntAct) [PMID 19716330]; TOP2A (BioGRID) [PMID 35271311]; TOP3B (BioGRID) [PMID 35748872]; TOR1AIP1 (IntAct/BioGRID) [PMID 26496610]; TRAF2 (BioGRID) [PMID 15743837]; TRAF6 (IntAct) [PMID 17353931]; TRIM14 (BioGRID) [PMID 29053956]; TRIM25 (BioGRID) [PMID 29117863]; TRIM33 (BioGRID) [PMID 36261009]; TRIM67 (BioGRID) [PMID 36215168]; UBE2M (BioGRID) [PMID 28581483]; UBE3A (IntAct/BioGRID) [PMID 21900206, 35831314]; UBQLN2 (BioGRID) [PMID 30442662]; UFL1 (BioGRID) [PMID 32807901]; UNK (BioGRID) [PMID 25737280]; UPF1 (DIP) [PMID 23665581]; UPF2 (IntAct/HPRD) [PMID 15361857]; UPF3B (IntAct) [PMID 15361857]; USP10 (BioGRID) [PMID 19615732, 27003362, 27022092, 32382008]; USP3 (IntAct/BioGRID) [PMID 19615732]; VCAM1 (IntAct/BioGRID) [PMID 19738201, 22623428]; VCP (BioGRID) [PMID 35562734]; VIM (BioGRID) [PMID 35831314]; VIRMA (BioGRID) [PMID 29507755]; VPS18 (BioGRID) [PMID 35831314].
EIF4G1 interacts with WARS1 (BioGRID) [PMID 35831314]; WASF2 (BioGRID) [PMID 35831314]; WDR5 (BioGRID) [PMID 33022573]; WWP2 (BioGRID) [PMID 31048545]; XPO7 (BioGRID) [PMID 24248602]; YLPM1 (IntAct/BioGRID) [PMID 30021884]; YWHAB (BioGRID) [PMID 35831314]; YWHAG (IntAct/BioGRID) [PMID 35831314, 36931259]; YWHAH (IntAct/BioGRID) [PMID 35831314, 36931259]; YWHAQ (BioGRID) [PMID 35831314]; YWHAZ (IntAct) [PMID 15161933]; ZBTB18 (IntAct) [PMID 35800763]; ZC3H7A (BioGRID) [PMID 30995489]; ZC3H7B (IntAct) [PMID 15047801]; ZFYVE9 (IntAct/BioGRID/HPRD) [PMID 15231748]; ZNF598 (BioGRID) [PMID 28685749]; ZRANB1 (BioGRID) [PMID 35944360].
EIF4G1 is in a complex with EIF4A1 (IntAct/CORUM) [PMID 9878069, 14681455, 17097148, 18443631, 18651095, 19239892 and 1 more]; EIF4A2 (IntAct) [PMID 14681455, 17097148, 18443631, 18651095, 19239892, 29169064]; EIF4E (IntAct/CORUM) [PMID 9878069, 14681455, 17097148, 18651095, 19239892, 29169064]; HNRNPD (CORUM) [PMID 10205060]; HSPA8 (CORUM) [PMID 10205060]; MKNK1 (CORUM) [PMID 9878069]; PABPC1 (CORUM) [PMID 10205060].